Organism: Homo sapiens
Source: miEAA, miRPathDB Reactome mature

microRNAs (15):
- hsa-miR-503-5p
- hsa-miR-483-3p
- hsa-miR-622
- hsa-miR-195-5p
- hsa-miR-140-5p
- hsa-miR-497-5p
- hsa-miR-7109-3p
- hsa-miR-302a-5p
- hsa-miR-424-5p
- hsa-miR-1276
- hsa-miR-448
- hsa-miR-4643
- hsa-miR-376c-3p
- hsa-miR-218-1-3p
- hsa-miR-433-3p

microRNA set: PI-3K cascade:FGFR4
